TRMT44 (Homo sapiens): relations recorded in curated interaction databases

TRMT44 interacts with ANTXR1 (BioGRID) [PMID 26186194, 33961781]; APEX1 (BioGRID) [PMID 28986522]; ASIC4 (BioGRID) [PMID 33961781]; BAGE2 (BioGRID) [PMID 33961781]; BCAT1 (BioGRID) [PMID 26186194, 33961781]; CCNJL (IntAct/BioGRID) [PMID 26186194, 28514442, 33961781]; CD48 (BioGRID) [PMID 33961781]; CDC16 (BioGRID) [PMID 33961781]; CDK13 (BioGRID) [PMID 33961781]; CUL3 (BioGRID) [PMID 35563538]; D2HGDH (BioGRID) [PMID 33961781]; EDN3 (BioGRID) [PMID 33961781]; F9 (IntAct/BioGRID) [PMID 28514442, 33961781]; FEM1A (BioGRID) [PMID 33961781]; GZMH (BioGRID) [PMID 33961781]; HLA-DQB2 (BioGRID) [PMID 26186194, 33961781]; IL12RB1 (IntAct/BioGRID) [PMID 26186194, 28514442, 33961781]; KLK5 (BioGRID) [PMID 26186194, 33961781]; LRP1 (BioGRID) [PMID 33961781]; LY86 (BioGRID) [PMID 33961781]; LYPD4 (IntAct/BioGRID) [PMID 28514442, 33961781]; MUC20 (IntAct/BioGRID) [PMID 28514442, 33961781]; P4HA2 (IntAct/BioGRID) [PMID 28514442]; PLA2G10 (IntAct/BioGRID) [PMID 28514442, 33961781]; PLEKHA4 (BioGRID) [PMID 31091453].
TRMT44 interacts with PPCS (BioGRID) [PMID 33961781]; PRKAA1 (BioGRID) [PMID 31900314]; PRKAB1 (IntAct/BioGRID) [PMID 28514442, 33961781]; REN (BioGRID) [PMID 33961781]; SF3B3 (BioGRID) [PMID 33961781]; SKAP1 (BioGRID) [PMID 26186194, 33961781]; SNX21 (BioGRID) [PMID 33961781]; THBS3 (BioGRID) [PMID 26186194, 33961781]; TMEM87A (BioGRID) [PMID 33961781]; TSHR (BioGRID) [PMID 26186194, 33961781]; VIRMA (BioGRID) [PMID 29507755].